microRNA set: Signaling by TGF-beta Receptor Complex in Cancer
Species: Homo sapiens
Database: miEAA, miRPathDB Reactome mature

microRNAs (43):
hsa-let-7f-2-3p, hsa-miR-106a-5p, hsa-miR-1185-1-3p, hsa-miR-1185-2-3p, hsa-miR-125a-5p, hsa-miR-130a-3p, hsa-miR-130b-3p, hsa-miR-145-5p, hsa-miR-146a-5p, hsa-miR-15b-5p, hsa-miR-17-5p, hsa-miR-181a-5p, hsa-miR-181c-5p, hsa-miR-18a-5p, hsa-miR-199a-5p, hsa-miR-19a-3p, hsa-miR-200a-3p, hsa-miR-202-5p, hsa-miR-205-5p, hsa-miR-20a-5p, hsa-miR-27a-3p, hsa-miR-27b-3p, hsa-miR-29b-1-5p, hsa-miR-301a-3p, hsa-miR-301b-3p,
hsa-miR-323a-3p, hsa-miR-33a-3p, hsa-miR-34c-5p, hsa-miR-3666, hsa-miR-4295, hsa-miR-449a, hsa-miR-449b-5p, hsa-miR-454-3p, hsa-miR-4643, hsa-miR-503-3p, hsa-miR-519a-3p, hsa-miR-519b-3p, hsa-miR-519c-3p, hsa-miR-574-3p, hsa-miR-590-5p, hsa-miR-6072, hsa-miR-6891-3p, hsa-miR-93-5p
